# visible (part 2 of 4)

Organism: Drosophila melanogaster
Source: FlyBase phenotype annotations (phenotypic class, or the anatomical structure affected)
Aspect: phenotypic class

A post-embryonic, macroscopic, anatomical phenotype.

Genes whose perturbation gives this phenotype, continued:
- pasha: pasha<Q83X> (somatic clone) PMID:22540035; pasha<R59X> (somatic clone) PMID:22540035; pasha<unspecified> (somatic clone) PMID:19944676; 3 more
- vri: vri<2> (recessive, somatic clone) PMID:12835382; vri<1> (recessive, somatic clone) PMID:12835382; vri<5R7.2> (recessive, somatic clone) PMID:12835382; 2 more
- l(3)68Bb: l(3)68Bb<8> (recessive) PMID:3082712; l(3)68Bb<4> (recessive) PMID:3082712
- usdy: usdy<1> (adult stage) PMID:8454205
- 33R6: 33R6<33R6> (somatic clone) PMID:17717194
- tant: tant<t7> PMID:11397012; tant<1> PMID:11397012; tant<hs.Tag:PAb240> PMID:11397012; 2 more
- abt: abt<1>
- N: N<spl-1> (recessive) PMID:3109981; N<spl-1> (recessive) PMID:2555253; N<spl-1> (recessive) PMID:2792755; 366 more
- O-fut1: Ofut1<SH2260> (recessive, somatic clone) PMID:12909620
- M(3)96CF: M(3)96CF<2> (dominant); M(3)96CF<1> (dominant) PMID:17246581
- Abl: Abl<4> (recessive) PMID:1295746; Abl<l2> PMID:2118870; Abl<l3> PMID:2118870
- gpp: gpp<1A> (male) PMID:15371351; gpp<61A> (dominant) PMID:15371351; gpp<72A> PMID:15371351; 2 more
- Scn: Scn<1> (dominant)
- tefu: tefu<atm-3> (somatic clone) PMID:24352200; tefu<atm-8> (recessive, heat sensitive) PMID:15296750
- nord: nord<Δ1728> (adult stage) PMID:35609633; nord<MI06414> (adult stage) PMID:35037619
- chico: chico<1> (adult stage, recessive) PMID:21464442; chico<flp147E> (recessive) PMID:10399915; chico<1> (recessive) PMID:15288688; 2 more
- Lrrk: Lrrk<e03680> PMID:24916379
- Vps16A: Vps16A<ma-1> (adult stage) PMID:27558665
- bw: bw<D> (dominant) PMID:8150283; bw<D114> (dominant) PMID:826447; bw<unspecified> (dominant) PMID:814038; 4 more
- Mhc: Mhc<5> (semidominant); Mhc<R57-24.Act88F> PMID:12750333; Mhc<10> PMID:12750333; 11 more
- Gprk2: Gprk2<KO> (heat sensitive) PMID:19850026; Gprk2<Δ15> (heat sensitive) PMID:20844016
- obl: obl<1> (recessive)
- pvt: pvt<1>
- unexpanded-irregular: unexpanded-irregular<1>
- Atx2: Atx2<X1> (somatic clone) PMID:12524342; Atx2<X2> (somatic clone) PMID:12524342; Atx2<06490> (somatic clone) PMID:12524342; 1 more
- Mip: Mip<1> PMID:26948873
- 2R-F: 2R-F<2R-22> (recessive) PMID:9136017; 2R-F<2R-22> (recessive, somatic clone) PMID:9136017; 2R-F<2R-22> (somatic clone)
- Baldspot (baldspot): Baldspot<02281> (recessive)
- l(3)04713: l(3)04713<04713> (recessive)
- Srrm1: Srrm1<G18603> (larval stage) PMID:28801530
- gt (giant): gt<Q292> (larval stage) PMID:18493063
- p: p<56>; p<1> PMID:17156100; p<snb> PMID:17156100; 4 more
- tra2: tra2<ts2> (heat sensitive) PMID:1398052; tra2<ts1> (heat sensitive) PMID:1398052
- Jra: Jra<Asp.hs.sev> PMID:9334280; Jra<Asp.hs.sev> (dominant) PMID:10903185
- sph: sph<3> (recessive, heat sensitive) PMID:4204880; sph<22> (recessive, heat sensitive); sph<1> (recessive, heat sensitive) PMID:4204880; 4 more
- slmo: slmo<1> (adult stage, somatic clone - tissue specific) PMID:39680501
- ftz: ftz<Ual1> (dominant) PMID:2876778; ftz<Ual2> (dominant) PMID:2876778; ftz<Rpl> (dominant) PMID:2276626; 3 more
- thr: thr<ΔC.GMR.Tag:MYC> PMID:16140985; thr<ΔC.GMR.Tag:MYC> PMID:19590494
- tnt: tnt<1>
- Optix (optix): Optix<1> (recessive, somatic clone) PMID:23792115
- wdn: wdn<48> (recessive) PMID:1592256; wdn<181> (recessive) PMID:1592256
- red: red<unspecified> (adult stage) PMID:27558665
- HIPP1: HIPP1<ΔCLD31.2> (adult stage, recessive) PMID:35092858; HIPP1<ΔCLD14.3> (adult stage, recessive) PMID:35092858
- Dfd: Dfd<1> (dominant) PMID:2167858; Dfd<1> (dominant) PMID:1979526; Dfd<1> (dominant) PMID:9691040; 4 more
- Raf::tor: Raf::tor<13D.hs.sev> (dominant) PMID:9159394; Raf::tor<13D.hs.sev> PMID:7479910; Raf::tor<13D.hs.sev> PMID:11171342; 9 more
- SCCRO3 (Squamous cell carcinoma-related oncogene 3): SCCRO3<J155> (third instar larval stage) PMID:26792857
- shn: shn<zf4.5> (adult stage) PMID:38344065; shn<zf1.2.4.5> (adult stage) PMID:38344065; shn<zf1.2> (adult stage) PMID:38344065
- M(2)31A (Minute (2) 31A): M(2)31A<3> (dominant); M(2)31A<2> (dominant)
- Fs(3)Kev: Fs(3)Kev<1> (dominant) PMID:2499514
- Ubx (Ultrabithorax): Ubx<hs.PG> (homeotic, somatic clone, heat sensitive) PMID:10654604; Ubx<Ia.hs> (heat sensitive) PMID:9853753; Ubx<Cbx-1> (adult stage) PMID:34791185; 98 more
- E(br)24: E(br)24<Ebr24> (semidominant) PMID:14668390
- mago: mago<1> (recessive, heat sensitive) PMID:8026338
- Wedge: Wedge<1> (dominant) PMID:8078468
- bsc: bsc<3> (recessive)
- Atg1: Atg1<K.GMR> PMID:17952025
- l(2)k07620: l(2)k07620<k07620> (recessive) PMID:9491068
- scb: scb<1> (somatic clone) PMID:12835400
- rdb: rdb<1>
- puri: puri<unspecified> (somatic clone) PMID:9755209; puri<V4> (somatic clone) PMID:9755209; puri<V15> (somatic clone) PMID:9755209
- Usp5: Usp5<1> (adult stage, dominant, conditional) PMID:35393473; Usp5<9> (somatic clone) PMID:24643212
- aor (abdominal one reduced): aor<1> (recessive) PMID:2511071
- rtg: rtg<G44> (adult stage); rtg<G6> (adult stage)
- Vha68-2: Vha68-2<s4214> (adult stage, somatic clone) PMID:29742016; Vha68-2<EP2364> (adult stage, somatic clone) PMID:29742016; Vha68-2<R6> (adult stage, somatic clone) PMID:29742016
- stout: stout<UA104> (dominant) PMID:9832527; stout<TA181> (dominant) PMID:9832527
- Su(ro[DOM])1993: Su(ro<DOM>)1993<1993> (recessive) PMID:11063695; Su(ro<DOM>)1993<2088> (recessive) PMID:11063695
- Myt1: Myt1<GMR.PP> PMID:12072468
- Vno: Vno<1>; Vno<1> (dominant) PMID:28305413
- Drak (Death-associated protein kinase related): Drak<del> PMID:20573980; Drak<KO> PMID:20573980
- Cul1 (Cullin 1): Cul1<EX> (adult stage, somatic clone) PMID:28619822
- eff: eff<mer4> (dominant) PMID:11732091
- mxc: mxc<G43> (dominant, homeotic) PMID:11262242; mxc<M1> PMID:11810228; mxc<M1> (homeotic, recessive) PMID:9691040; 7 more
- Polr2A (RNA polymerase II subunit A): Polr2A<H1> (dominant) PMID:3137121; Polr2A<Ubl> (dominant) PMID:3929014; Polr2A<Ubl> (dominant) PMID:3137121; 3 more
- mirr: mirr<Sai1> (dominant); mirr<Sai1> (dominant) PMID:9477320; mirr<cre111> (recessive) PMID:9584101; 7 more
- Sam-S: Sams<M6> (germline clone, recessive) PMID:9613611
- dnd: dnd<1> (dominant) PMID:18083504; dnd<d10234> (recessive) PMID:17919535
- U2af38: U2af38<06751> (recessive) PMID:8816800
- kar: kar<2> (recessive) PMID:17248959
- ppo: ppo<5> (recessive, somatic clone) PMID:11901120
- pcv: pcv<1> (adult stage)
- rs: rs<66j> (recessive, heat sensitive)
- U: U<H20> (dominant); U<1> (dominant); U<2> (dominant)
- pr: pr<156> (recessive) PMID:826447; pr<112> (recessive) PMID:826447; pr<unspecified> (recessive) PMID:814038
- mgr: mgr<DD1> PMID:9648737
- shp: shp<1> (recessive)
- ac: ac<1> (adult stage, recessive) PMID:18689881; ac<Hw-1> PMID:9043085; ac<3B> PMID:10207068; 11 more
- l(3)68Bf: l(3)68Bf<1> (recessive) PMID:3082712; l(3)68Bf<2> (recessive) PMID:3082712
- ph-p: ph-p<40> (homeotic); ph-p<410> (dominant, homeotic) PMID:11262242; ph-p<410> (dominant, homeotic) PMID:11861561; 10 more
- Ble: Ble<1> (dominant)
- exi: exi<1> (recessive)
- pom: pom<LM3> (recessive) PMID:1634999; pom<HM3> (recessive) PMID:1634999
- CG10948: anw<1> (adult stage) PMID:41002027
- Dmtn: Dmtn<e01970> (adult stage, recessive) PMID:23409049
- Ndw: Ndw<1> (dominant, cold sensitive)
- rug: rug<MM2> (recessive) PMID:1634999; rug<QM1> (recessive) PMID:1634999
- gammaTub23C: γTub23C<Pl-2> (dominant); γTub23C<bmps1> (dominant) PMID:16415372; γTub23C<unspecified> (dominant) PMID:16415372; 5 more
- sma: sma<1> (recessive)
- fb: fb<1> (recessive)
- auk: auk<unspecified> (somatic clone) PMID:9755209; auk<2R-4> (somatic clone) PMID:9136017; auk<unspecified> (somatic clone) PMID:9136017; 3 more
- egh: egh<medley>
- pwn: pwn<14S7> (recessive) PMID:12801644; pwn<1> PMID:1278589; pwn<1>
- mir-14: mir-14<Δ1> PMID:24931604
- patulous: patulous<1>
- sht: sht<1>
- clv-2: clv-2<D> (dominant)
- rdx: rdx<Δ6> (somatic clone) PMID:16740475
- Mybbp1A: Mybbp1A<15> (recessive) PMID:2503417
- 14-3-3epsilon: 14-3-3ε<ex4> (recessive) PMID:17660572; 14-3-3ε<j2B10> (recessive) PMID:17660572
- bul: bul<D> (dominant) PMID:12072466; bul<D> (dominant) PMID:7498742; bul<1> PMID:7498742
- Arpc4: Arpc4<KK102487> PMID:20937809
- grk: grk<+tRa> (embryonic stage) PMID:32963109
- mod(mdg4): mod(mdg4)<ul> PMID:18202363
- ifm(2)RU536: ifm(2)RU536<RU536>
- ase: ase<hs.PB> (heat sensitive) PMID:8565817
- Rab19: Rab19<Gal4-KO> (adult stage) PMID:33666175
- meru: meru<1> (adult stage) PMID:28665270; meru<2> (adult stage) PMID:28665270
- PPO1: PPO1<Bc> (larval stage, semidominant) PMID:28304971; PPO1<Bc> (semidominant) PMID:7568155; PPO1<Bc> (dominant); 2 more
- l(2)k00224: l(2)k00224<k00224> (recessive) PMID:9491068
- elB: elB<2>; elB<4> (recessive) PMID:9175495; elB<EP2039> (recessive); 6 more
- COX5A: COX5A<JP785> (recessive, somatic clone) PMID:16849596
- endos: endos<S067006> PMID:21852956
- Mad: Mad<12> (somatic clone) PMID:12114628; Mad<12> (somatic clone) PMID:10409497; Mad<1-2> (recessive, somatic clone) PMID:9428415; 5 more
- pnt: pnt<KG04968> (dominant) PMID:16648592
- Gcna: Gcna<KO> (adult stage, maternal effect) PMID:31839537
- mtb: mtb<1>
- Scruffy: Scruffy<1> (dominant) PMID:9367427; Scruffy<2> (dominant) PMID:9367427
- hep: hep<CA> (dominant) PMID:10408443; hep<CA> (dominant) PMID:11865058; hep<CA> (dominant) PMID:16391236; 5 more
- Ns3: Ns3<G0431> PMID:18628395
- SCAR: SCAR<Δ37> (adult stage, somatic clone) PMID:21884694
- Wnk: Wnk<EY18> (somatic clone) PMID:23383144
- PRL-1: PRL-1<16> (adult stage, chemical conditional) PMID:31404830
- mgt: mgt<1> (recessive)
- hfw: hfw<5> (recessive)
- bla: bla<1> (recessive); bla<K48>
- rdm: rdm<1>
- 5-SZ-3716: 5-SZ-3716<5-SZ-3716> PMID:17565959
- Dif: Dif<1> (cold sensitive) PMID:18000549; Dif<1> (dominant) PMID:18000549
- Ten-a: Ten-a<900> PMID:17890064; Ten-a<654> PMID:17890064
- Iswi: Iswi<2> (third instar larval stage) PMID:33980485; Iswi<2> (somatic clone) PMID:21637796; Iswi<2> (somatic clone) PMID:20194965
- ifm(2)RU7: ifm(2)RU7<1> (recessive) PMID:10471711
- wmd: wmd<pter-exc7> PMID:18245854; wmd<pter-exc4> PMID:18245854; wmd<pter-exc9> PMID:18245854; 12 more
- z: z<J91> (dominant) PMID:8536972; z<op11> (dominant) PMID:16453528; z<op6> (dominant) PMID:16453528; 3 more
- amos (absent MD neurons and olfactory sensilla): amos<Tft> (dominant) PMID:12702684; amos<Tft> (dominant); amos<Tft> (dominant) PMID:12702685; 2 more
- wap: wap<2>; wap<1>; wap<3>
- shot: shot<65-2> (somatic clone); shot<65-2> (somatic clone) PMID:9136017; shot<V167> (somatic clone) PMID:9755209; 2 more
- Trf2: Trf2<P1> PMID:17015475; Trf2<G0039> (pupal stage) PMID:17948312; Trf2<P1> (homeotic) PMID:17015475
- Rab3: Rab3<rup> (adult stage) PMID:33666175
- Raf: Raf<12> PMID:16763554; Raf<12> PMID:8643523; Raf<12> PMID:10655223; 9 more
- aos: aos<W11> (dominant) PMID:16648592; aos<5> (recessive) PMID:9461626; aos<GMR.PC> PMID:18281465; 11 more
- RabX6: RabX6<Gal4-KO> (adult stage) PMID:33666175
- RpL27A: RpL27A<1> (dominant)
- Su(var)3-3: Su(var)3-3<ΔN> (adult stage) PMID:25168387; Su(var)3-3<ΔN> PMID:21205864; Su(var)3-3<13> (male, recessive); 25 more
- Egfr::tor: Egfr::tor<t4021E.hs.sev> PMID:10089881; Egfr::tor<t4021E.hs.sev> PMID:11171342
- sds22: sds22<e00975>; sds22<Δ2.8> (somatic clone) PMID:21399659; sds22<e00975> (somatic clone) PMID:21399659
- Pten: Pten<117> (recessive, somatic clone) PMID:11171403; Pten<3> (adult stage) PMID:38640926; Pten<117> (somatic clone) PMID:12908874; 3 more
- Rac1: Rac1<GMR.PN> PMID:10798395; Rac1<GMR.PN> PMID:11468292; Rac1<GMR.PN> PMID:11825878; 2 more
- che: che<3>
- Ran: Ran<T24N.UASp.Tag:HA> PMID:26308899
- E(spl)m8-HLH: E(spl)m8-HLH<K:CAACdel> PMID:9735368; E(spl)m8-HLH<1> PMID:10319720; E(spl)m8-HLH<K1K2mut> PMID:9735368; 5 more
- E-3a: E-3a<unspecified> PMID:15998720
- mod: mod<L8> (cell autonomous, recessive, somatic clone) PMID:9718368
- ni-B: ni-B<1> (recessive)
- Elp6: Elp6<2>
- sta (stubarista): sta<lp87> PMID:1900349; sta<lp99> PMID:1900349; sta<lp157> PMID:1900349; 6 more
- Psc: Psc<49Ea-4> (dominant) PMID:3143621; Psc<14P4> (dominant) PMID:7635282; Psc<1> (dominant); 12 more
- Nox: Nox<MI15634> (adult stage) PMID:28753614
- split-thorax: split-thorax<1>
- put: put<10460> PMID:9012514; put<135> PMID:9012514; put<51> (recessive) PMID:9504926; 6 more
- kst: kst<2> (recessive); kst<2> (recessive) PMID:9570776; kst<1> (recessive); 2 more
- pot: pot<P14> (somatic clone) PMID:9755209; pot<P3> (somatic clone) PMID:9755209; pot<unspecified> (somatic clone) PMID:15657084
- fu: fu<44> PMID:28305630; fu<unspecified> (somatic clone) PMID:12702686; fu<1> (somatic clone) PMID:9858670; 47 more
- ct (cut): ct<n>; ct<pN2s> (recessive) PMID:1334915; ct<71g> PMID:17248634; 38 more
- nAChRbeta1: nAChRβ1<Δex5> (adult stage) PMID:34849910; nAChRβ1<Δex3> (adult stage) PMID:34849910
- pcm: pcm<5> (cold sensitive) PMID:18547166
- kno: kno<1> (recessive)
- ply: ply<1> (recessive, cold sensitive)
- Mnt: Mnt<2>; Mnt<1>
- Dark: Dark<k11502> PMID:16222340; Dark<N5> PMID:16906130; Dark<DD1> (recessive) PMID:10559939; 3 more
- cv: cv<70> PMID:26440503; cv<1> PMID:15711536; cv<68>; 5 more
- e: e<AFA> (recessive) PMID:9852943; e<TW1> (recessive) PMID:17660557; e<1> PMID:10607562
- Pex19: Pex19<ΔF7> (adult stage) PMID:29282281
- v: v<J28> (recessive); v<2B165> (recessive); v<61j> (recessive); 124 more
- Egfr: Egfr<f37> (recessive) PMID:9550715; Egfr<t1> (recessive) PMID:10215623; Egfr<f37> (recessive) PMID:10072780; 48 more
- Nop60B: Nop60B<k05318> (conditional, somatic clone) PMID:20608977; Nop60B<1> (recessive) PMID:10087258
- RpS17 (Ribosomal protein S17): RpS17<4> (dominant) PMID:805750
- Usp7: Usp7<Δ35> PMID:19995917
- blo: blo<1> (recessive) PMID:9755209; blo<V134> (somatic clone) PMID:9755209; blo<2R-17> (somatic clone) PMID:9136017; 3 more
- Rab9: Rab9<CRISPR> (adult stage) PMID:33666175
- asp (abnormal spindle): asp<DD4> PMID:8913753; asp<DD7> PMID:8913753; asp<DD2> PMID:8913753; 2 more
- sty: sty<F7> (recessive) PMID:10226010; sty<S73> (dominant) PMID:21439629; sty<S88> (recessive) PMID:10089881; 5 more
- otri: otri<1>
- wtw: wtw<1> (recessive); wtw<clf> (recessive)
- bowl: bowl<1> (somatic clone) PMID:18662773; bowl<1> (somatic clone) PMID:14597202; bowl<1> (somatic clone) PMID:22613630
- Lg: Lg<1> (dominant)
- HDAC3: HDAC3<B> (dominant) PMID:15454538
- ccw: ccw<1> (recessive)
- noc: noc<2> (recessive) PMID:9175495; noc<TE35B> (recessive) PMID:9175495; noc<4> (recessive) PMID:9175495; 1 more
- trio: trio<S138606> (recessive) PMID:10798395; trio<S137203> (recessive) PMID:10798395; trio<GEF1.GMR.Tag:MYC> PMID:11919634
- Ruf: Ruf<1> (dominant)
- ifa: ifa<VA> PMID:2113503
- l(2)37CDc: l(2)37CDc<E151> (dominant) PMID:8316210
- trb: trb<1>
- trx: trx<E2> (adult stage, dominant) PMID:35666088; trx<1> (adult stage, dominant) PMID:35666088; trx<00347>; 30 more
- sxc: sxc<C941Y> (adult stage) PMID:39535175
- glo: glo<162x> (egg stage, germline clone) PMID:19013444
- Tbp: Tbp<UAS.cHa> PMID:25104854
- wgv: wgv<1>
- Debcl: Debcl<GMR.PI> PMID:10639136
- l(2)60De: l(2)60De<B263> (recessive) PMID:2127581
- pie: pie<EB3> (recessive) PMID:1634999; pie<CB6> (recessive) PMID:1634999
- skd: skd<1052> (somatic clone) PMID:17717194; skd<32A24> (somatic clone) PMID:17717194; skd<1855> (somatic clone) PMID:17717194; 1 more
- slw: slw<1> (recessive)
- shi: shi<2> (heat sensitive) PMID:8126598; shi<1> (recessive, heat sensitive) PMID:28305529; shi<7C7> (somatic clone) PMID:22095083; 2 more
- Dronc (Death regulator Nedd2-like caspase): Dronc<GMR.PH> PMID:17612403; Dronc<I24> PMID:17464325; Dronc<GMR.PH> PMID:10825159; 2 more
- smh: smh<1>
- sld: sld<1>; sld<pta>
- vao: vao<1>
- ATPsynD: ATPsynD<JV115> (recessive, somatic clone) PMID:16849596; ATPsynD<JR238> (recessive, somatic clone) PMID:16849596; ATPsynD<JR92> (recessive, somatic clone) PMID:16849596
- exr: exr<1> (recessive)
- Srrm234: Srrm234<eMIC-> (adult stage, recessive) PMID:35089784
- snama: snama<PX1> (somatic clone) PMID:16547096
- shep: shep<BG00836> PMID:24931409; shep<BG01322> PMID:24931409
- r: r<hd5-3> (recessive) PMID:3021567; r<LX10> (recessive) PMID:17248960; r<LE19> (recessive) PMID:17248960; 161 more
- Hn: Hn<r3MN> (recessive)
- hdp-b: hdp-b<P630> (adult stage); hdp-b<F5e.1> (adult stage); hdp-b<N417> (adult stage); 48 more
- oculi-rugosissimi: oculi-rugosissimi<1>
- speck: speck<35A> (adult stage) PMID:32709620; speck<1> (adult stage) PMID:32709620; speck<MB02738> (adult stage, recessive) PMID:32709620; 3 more
- Magi: Magi<ex214> (adult stage) PMID:25725070
- slif: slif<1> PMID:14505573
- zip: zip<2> (somatic clone) PMID:28708823; zip<mhc-c2.1> (somatic clone) PMID:20599890
- Cyp6t3: bb<P5> (heat sensitive) PMID:2558962; bb<41e19>; bb<41c13>; 11 more
- lin-52 (lin-52): lin-52<93> (adult stage, somatic clone) PMID:22688510
- ksr::tor: ksr::tor<fl.hs.sev> PMID:9858547; ksr::tor<ΔNksr.hs.sev> PMID:11850406; ksr::tor<ΔNksr.hs.sev> (dominant) PMID:11063696; 1 more
- clm: clm<1> (recessive)
- l(2)gd1: l(2)gd1<08> PMID:17084357; l(2)gd1<24> PMID:17084357; l(2)gd1<24> (somatic clone) PMID:17084357; 3 more
- S50.3: S50.3<S50.3> PMID:16118190
- hth: hth<C1> (homeotic, male, recessive, somatic clone) PMID:10529430; hth<Meis1-P1>; hth<Meis1-P2>; 20 more
- wd (wavoid): wd<G>
- pros: pros<17> (recessive) PMID:10207134; pros<hs.PM> PMID:10207132; pros<hs.PM> PMID:10207134
- mosaic-wings: mosaic-wings<1> (recessive)
- IP3K2: IP3K2<wy-74i> PMID:26613949; IP3K2<wy-1> PMID:26613949; IP3K2<spn>; 1 more
- Duox: Duox<K> (dominant) PMID:26587980
- Ykt6: Ykt6<C> (adult stage, somatic clone) PMID:34856414; Ykt6<C> (oogenesis, somatic clone) PMID:34856414
- Fmr1: Fmr1<sev.PW> (dominant) PMID:15621528; Fmr1<sev.PW> PMID:23912945
- pio: pio<2R-16> (somatic clone) PMID:9136017; pio<2R-16> (somatic clone); pio<unspecified> (somatic clone) PMID:9136017; 1 more
- pys: pys<1> (heat sensitive)
- mib1: mib1<EY09780> PMID:40050848
- lgh: lgh<1>
- cpb: cpb<unspecified> (recessive, somatic clone) PMID:16143599
- sna: sna<5> (recessive) PMID:17246230; sna<Sco> (dominant); sna<Sco-rv8> (dominant) PMID:10552298; 2 more
- vkg: vkg<k00236> (adult stage) PMID:28753614
- gtw: gtw<a>
- Cbl: Cbl<KG03080> (dominant) PMID:16648592
- E(br)121: E(br)121<Ebr121> (semidominant) PMID:14668390
- kni: kni<ri-M3> PMID:28305413; kni<ri-M3> PMID:12466192; kni<hs.PR> (heat sensitive) PMID:9753669; 12 more
- siren4: siren4<33Z11> (somatic clone) PMID:17717194; siren4<33R1> (somatic clone) PMID:17717194; siren4<33W2> (somatic clone) PMID:17717194; 2 more
- tx: tx<ju-1> (adult stage, recessive) PMID:35597528; tx<33-2> PMID:21215259; tx<33-2> PMID:25989022; 6 more
- Jarid2: Jarid2<EY02717-REV> (dominant) PMID:21146519
- smaller-eye: smaller-eye<1>
- E(br)333: E(br)333<Ebr333> (semidominant) PMID:14668390
- l(2)k08407: l(2)k08407<k08407> (recessive) PMID:9491068
- EMC1: EMC1<1> (adult stage, somatic clone) PMID:31263175
- lz: lz<77a7> PMID:14597205; lz<77a7> PMID:12111211; lz<77a7> PMID:12690448; 115 more
- lqf: lqf<glrs.Tag:FLAG> PMID:17179082; lqf<bE248> PMID:9332974; lqf<FDD9> PMID:21350007; 2 more
- fc: fc<1> (recessive)
- csw: csw<G547E.hs.2sev> (dominant) PMID:8620840; csw<Esev1A-eOP> (dominant) PMID:8620840; csw<CS.hs.2sev> (dominant) PMID:9582352; 12 more
- l(3)68Bd: l(3)68Bd<5> (recessive) PMID:3082712
- Gadd45: Gadd45<F17> (adult stage) PMID:33913484
- Axn: Axn<127> (larval stage) PMID:28827348; Axn<S044230> (somatic clone) PMID:11923210; Axn<S044230> (somatic clone) PMID:10073940; 4 more
- wupA (wings up A): wupA<hdp-101> (heat sensitive) PMID:2703940; wupA<hdp-4> (recessive) PMID:3135237; wupA<hdp-3> (recessive) PMID:3135237; 12 more
- l(2)37Cn: l(2)37Cn<E68> (dominant) PMID:8316210
- Pp2B-14D (Protein phosphatase 2B at 14D): Pp2B-14D<act.GMR> PMID:12019233
- ld: ld<1>
- Non3: Non3<197> (adult stage, recessive); Non3<310> (adult stage, recessive); Non3<259> (adult stage, recessive)
- Smurf: Smurf<KG07014> (recessive, somatic clone) PMID:17110495
- Sf3b5: Sf3b5<EY12579> (somatic clone) PMID:27185460
- Rap1: Rap1<R-1> (dominant) PMID:1934069; Rap1<revG8> (dominant) PMID:2511069; Rap1<R-1> (dominant) PMID:9356481; 2 more
- 3F43: 3F43<unspecified> (somatic clone) PMID:12702686
- Ki: Ki<S> (dominant)
- frtz: frtz<1> (recessive) PMID:20124028; frtz<33> (cell autonomous, recessive, somatic clone) PMID:15654087; frtz<33> (recessive, cold sensitive) PMID:15654087; 5 more
- apx: apx<1>
- stck: stck<unspecified> (somatic clone) PMID:9136017; stck<3R-17> (somatic clone); stck<3R-17> (somatic clone) PMID:9136017; 1 more
- Kdm5: Kdm5<Q19> (adult stage, somatic clone - tissue specific) PMID:40416947
- pfy: pfy<M2.1.36> (dominant, female)
- cpa: cpa<unspecified> (recessive, somatic clone) PMID:16143599; cpa<KG02261> (somatic clone) PMID:16143599
- Su(ro<DOM>)519: Su(ro<DOM>)519<519> (dominant) PMID:11063695
- Burs: Burs<Z2803> (recessive) PMID:15242619; Burs<Z1140> (recessive) PMID:15242619; Burs<Z5569> (recessive) PMID:15242619; 2 more
- RpL36: RpL36<y74k24.1> (dominant) PMID:8849891; RpL36<B46> (dominant) PMID:8849891
- Tl: Tl<r2> (heat sensitive) PMID:8808632; Tl<r3> (heat sensitive) PMID:8808632
- Nsf2: Nsf2<A6> PMID:16415372
- amb: amb<1> (recessive); amb<2> (recessive)
- ats: ats<1> (recessive)
- caly: caly<1> (somatic clone) PMID:17717194
- Rrp4: Rrp4<M44> (adult stage, somatic clone) PMID:31628467; Rrp4<M48> (adult stage, somatic clone) PMID:31628467; Rrp4<e00463> (adult stage, somatic clone) PMID:31628467; 3 more
- disp: disp<SH23> (recessive, somatic clone) PMID:11748147; disp<SH21> (recessive, somatic clone) PMID:11748147
- fliG: fliG<1>; fliG<2>
- S: S<eT6> (dominant) PMID:8913755; S<eAQ3> (dominant) PMID:8913755; S<54> (dominant) PMID:9644838; 33 more
- thm: thm<1> (recessive)
- jbug: jbug<2R-6> (somatic clone) PMID:9136017; jbug<2R-6> (somatic clone); jbug<V88> (somatic clone) PMID:9755209; 3 more
- twg: twg<1>
- vtw: vtw<1> (recessive) PMID:410901; vtw<2> (recessive) PMID:410901
- 33AA12: 33AA12<33AA12> (somatic clone) PMID:17717194
- Walker: Walker<1> (conditional) PMID:10779909; Walker<1> (dominant)
- sog: sog<EP7> PMID:9012523; sog<EP10> PMID:9012523; sog<EP13> PMID:9012523; 13 more
- Vha100-4: Vha100-4<D4> (somatic clone) PMID:32754202
- l(1)63: l(1)63<1> (recessive, heat sensitive) PMID:28305528
- Rga: Rga<03834> (recessive)
- dvw (divergent wings): dvw<1> (male limited, recessive)
- gcm: gcm<hs.PB> (heat sensitive) PMID:11901125; gcm<Pyx> (dominant) PMID:23300465; gcm<Pyx> (dominant) PMID:11901125; 1 more
- ifm(2)RU486: ifm(2)RU486<RU486>
- Cyt-c-d: Cyt-c-d<Z21091> PMID:16906130
- grunt: grunt<1> (adult stage) PMID:8454205
- Chchd2: Chchd2<null> (adult stage) PMID:39131911
- oc: oc<γa1> PMID:8582270; oc<otd-XD87> PMID:8582270; oc<2> PMID:8582270; 7 more
- vm2: vm2<1>
- pAbp: pAbp<k10109> (dominant) PMID:14729960
- tt: tt<1> PMID:40747252
- RpL9: RpL9<1> (dominant) PMID:8676882
- msl-2: msl-2<ey.hs> (female limited) PMID:12807777
- gish: gish<1> PMID:11804568
- Pka-C3: Pka-C3<KG00222> (dominant) PMID:16648592
- Bug22: Bug22<KO> PMID:24414207
- VhaSFD (Vacuolar H[+]-ATPase SFD subunit): VhaSFD<EY04644> (adult stage, somatic clone) PMID:29742016
- danr: danr<ex35> (adult stage, somatic clone - Minute background) PMID:20730908; danr<ex35> PMID:12571108
- l(2)k10209: l(2)k10209<k10209> (pharate adult stage, recessive) PMID:11102372
- B-H1 (BarH1): B-H1<pdf> (recessive) PMID:10648235; B-H1<sev.PH> PMID:9705222
- Attenuated: Attenuated<1> (dominant)
- ptd (parted): ptd<1> (heat sensitive)
- mot-28: mot-28<1> (cold sensitive)
- Sulf1: Sulf1<ΔP1> (somatic clone) PMID:21806980; Sulf1<ΔP1> PMID:21806980; Sulf1<ΔP1> PMID:20637191
- mir-965: mir-965<KO2> PMID:26226636; mir-965<KO1> PMID:26226636
- bif: bif<LH93> (recessive) PMID:9271427; bif<LH44> (recessive) PMID:9271427; bif<R47> (recessive) PMID:11238949; 1 more
- bero (belly roll): bero<MI03849> (adult stage) PMID:28753614
- dx: dx<S1M> (recessive) PMID:16284625; dx<S1M> (recessive) PMID:2123462; dx<152> PMID:18073442; 24 more
- smo (smoothened): smo<3> PMID:10226003; smo<3> PMID:10226002; smo<3> (somatic clone) PMID:8898207; 7 more
- mu: mu<1>
- AP-2sigma: AP-2σ<ang-7> (adult stage, somatic clone) PMID:26920756
- mc: mc<P1> (recessive) PMID:1334026; mc<2> (recessive); mc<P2> (recessive) PMID:1334026
- Ostgamma: Ostγ<Δ239> (somatic clone) PMID:29959918
- Chi: Chi<e5.5> (recessive, somatic clone) PMID:10862744; Chi<E> (recessive) PMID:20580820; Chi<E> PMID:18329012; 7 more
- chp: chp<W11> PMID:7893601
- shg: shg<R6> (recessive) PMID:9971747
- pun: pun<1> (recessive)
- Atg13: Atg13<Δ81> (adult stage, somatic clone) PMID:28077876
- disco-r: disco-r<bae-1> (semidominant) PMID:11504926; disco-r<bae-1> PMID:18780731
- nub: nub<Prl> (dominant) PMID:7768195; nub<2> PMID:9326622; nub<62d>; 4 more
- tup: tup<d03613> (recessive) PMID:20580820; tup<unspecified> (somatic clone) PMID:17409113; tup<ex4> (recessive, somatic clone) PMID:20580820; 3 more
- peb: peb<EH704a> (somatic clone) PMID:11959832; peb<hnt-1> (somatic clone) PMID:11959832; peb<X001> (somatic clone) PMID:11959832; 2 more
- salm (spalt major): salm<1> (recessive) PMID:9753669
- ap: ap<4> (dominant) PMID:7579572; ap<Xa> (dominant, heat sensitive) PMID:25840432; ap<ID> (dominant, heat sensitive); 42 more
- RpS21 (Ribosomal protein S21): RpS21<k16814> (dominant) PMID:10022917; RpS21<R12> (dominant) PMID:10022917
- grh: grh<FK2131> (dominant) PMID:14706698
- ru (roughoid): ru<PLLb> PMID:10887159; ru<unspecified> (recessive) PMID:17247151
- tara: tara<03881> (dominant) PMID:12466201; tara<03881> (embryonic stage) PMID:28665982
- Strica: Strica<GMR.PX> PMID:16485033; Strica<GMR.PX> PMID:17068333
- Rbf: Rbf<280.GMR> PMID:11880344; Rbf<GMR.PD> PMID:8980230; Rbf<GMR.PD> PMID:10801421; 2 more
- skarped-wing: skarped-wing<44k19>
- Atg101: Atg101<6h> PMID:30760524
- RASSF8: RASSF8<6> PMID:19931458
- Taldo: tal<S18> (somatic clone) PMID:21527259
- His3: His3<HisTA.H3K27A> (dominant) PMID:25669886
- ptc: ptc<G20> PMID:9383063; ptc<S2> (somatic clone) PMID:2081453; ptc<Q67> (somatic clone) PMID:12702686; 17 more
- CtsL1: CtsL1<unspecified> (recessive) PMID:9662479; CtsL1<k15606> (recessive) PMID:10471706; CtsL1<k15819> (recessive) PMID:10471706
- Pph13: Pph13<hazy> PMID:12900454
- hook: hook<8> (recessive) PMID:9927460; hook<19> (recessive) PMID:9927460; hook<16> (recessive) PMID:9927460; 15 more
- l(3)84Db: l(3)84Db<2> PMID:17249041; l(3)84Db<1> PMID:17249041
- ni2: ni2<1> (recessive)
- ot: ot<1> (recessive)
- Su(z)12: Su(z)12<33A8> (somatic clone) PMID:17717194; Su(z)12<974> (somatic clone) PMID:17717194; Su(z)12<33C4> (somatic clone) PMID:17717194; 4 more
- us: us<1>
- hpo: hpo<BF33> (somatic clone) PMID:22215676; hpo<BF33> (somatic clone) PMID:23999857; hpo<MGH1> (somatic clone) PMID:18820468; 9 more
- Caf1-180: Caf1-180<270> (somatic clone) PMID:17916346
- ex (expanded): ex<e1> (adult stage, somatic clone) PMID:25728696; ex<e1> (adult stage, somatic clone) PMID:27462444; ex<e1> (adult stage) PMID:32737445; 8 more
- E(To)9: E(To)9<9> (recessive) PMID:11454766
- Col4a1: Col4a1<k00405> (adult stage) PMID:28753614
- Delta: Delta<eP10> (dominant) PMID:8913755; Delta<eM4> (dominant) PMID:8913755; Delta<7> (dominant) PMID:22331351; 124 more
- Ras64B: Ras64B<V12.sev> PMID:11784000; Ras64B<Val14.hs> (dominant) PMID:2838380
- tilK: tilK<1> (somatic clone) PMID:8011334
- lncRNA:iab4: lncRNA:iab4<MX4> (homeotic) PMID:2575516; lncRNA:iab4<DB> (recessive) PMID:3935319; lncRNA:iab4<DB> (recessive) PMID:8349112; 3 more
- tna: tna<1> (dominant) PMID:18780727; tna<1> (dominant) PMID:12466201; tna<1> (dominant) PMID:23620817
- sca: sca<2> PMID:2160402; sca<eCS5> (recessive) PMID:8913755; sca<BP2> (recessive) PMID:9755198; 13 more
- rdo: rdo<unspecified> (recessive) PMID:2500507
- vm3 (visible mutation-3): vm3<1>
- Rab23: Rab23<CRISPR> (adult stage) PMID:33666175; Rab23<T69A> (recessive) PMID:20124028; Rab23<51> (recessive) PMID:20124028
- fliC: fliC<2> (recessive, heat sensitive) PMID:3135237
- abd-A: abd-A<Hab-2> (dominant, homeotic, heat sensitive) PMID:7909957; abd-A<S2> PMID:3929021; abd-A<S1> PMID:3929021; 22 more
- Nplp1: Nplp1<EY11089> (adult stage) PMID:26440503
- M(3)bb: M(3)bb<1>
- saw (sawtooth): saw<2>; saw<1>
- Zw10: Zw10<1> PMID:4624778; Zw10<4> PMID:4624778; Zw10<abe>; 3 more
- EMC2A: EMC2A<1> (adult stage, somatic clone) PMID:31263175
- Sil: Sil<1> (semidominant)
- w: w<X6.7> (recessive) PMID:8601483; w<i2> (recessive) PMID:6290083; w<ex3-1+7-3> PMID:24002648; 161 more
- wb: wb<GT6> (recessive); wb<k16716> (recessive); wb<k16716> (recessive) PMID:10471707; 2 more
- rea: rea<1> (recessive)
- Osw: Osw<K> PMID:2513253
- wl (whirly): wl<1>
- twi: twi<v50> (recessive) PMID:9450935; twi<RY50> (recessive) PMID:9450935
- lawc: lawc<unspecified> (homeotic) PMID:10867882; lawc<p1> (homeotic) PMID:10388823; lawc<p1> PMID:18716797
- Dlw: Dlw<1> (recessive, somatic clone) PMID:11546743; Dlw<3> (recessive, somatic clone) PMID:7600982; Dlw<2> (recessive); 2 more
- brm: brm<2> (adult stage, dominant) PMID:35666088; brm<2> (dominant) PMID:12466201; brm<2> (dominant) PMID:18259215; 6 more

Identifier: FBcv:0000354
Parent terms: is a phenotype
Child terms with annotated genes: abnormal eye color (153); abnormal body color (100); abnormal body size (283)
